# GOMF_INTERMEDIATE_FILAMENT_BINDING

Organism: Homo sapiens
Source: MSigDB 2026.2.Hs, GO molecular function

intermediate filament binding

Members (11):
- NES (nestin)
- SACK1H (scaffolding CK1 anchoring protein H)
- MTM1 (myotubularin 1)
- KRT74 (keratin 74)
- KRT14 (keratin 14)
- EPPK1 (epiplakin 1)
- PKP1 (plakophilin 1)
- VIM (vimentin)
- SIRT1 (sirtuin 1)
- PKP2 (plakophilin 2)
- SYNM (synemin)

Exact source: GO:0019215
